Organism: Mus musculus
Source: Gene Ontology annotations
Aspect: biological process
Evidence codes: IDA direct assay; IEA electronic annotation; IMP mutant phenotype; ISO sequence orthology

Genes annotated directly (5):
- Fas (Fas cell surface death receptor): acts upstream of or within, IDA PMID:12801066; IMP PMID:12801066
- Fasl (Fas ligand): involved in, ISO; IEA
- Hmga1 (high mobility group AT-hook 1): acts upstream of or within, IDA PMID:32123163
- Ifng (interferon gamma): acts upstream of or within, IMP PMID:11457893
- Zmpste24 (zinc metallopeptidase, STE24): acts upstream of or within, IMP PMID:11923874

Further genes annotated to more specific terms (3):
- Itgam (integrin alpha M)
- Plekho2 (pleckstrin homology domain containing O2)
- Il6 (interleukin 6)

GO term: inflammatory cell apoptotic process
Any apoptotic process in an inflammatory cell, any cell participating in the inflammatory response to a foreign substance e.g. neutrophil, macrophage.
Identifier: GO:0006925
Synonyms: apoptosis of inflammatory cells; inflammatory cell programmed cell death by apoptosis; killing of inflammatory cells; programmed cell death of inflammatory cells by apoptosis; programmed cell death, inflammatory cells
Parent terms: is a apoptotic process
Child terms with annotated genes: neutrophil apoptotic process (3); macrophage apoptotic process (1)
